# fatty acid elongation, monounsaturated fatty acid

Organism: Drosophila melanogaster
Source: Gene Ontology annotations
Aspect: biological process
Evidence codes: IBA biological aspect of ancestor

Elongation of a fatty acid chain into which one C-C double bond has been introduced.

Genes annotated directly: involved in, IBA (20):
- Baldspot (baldspot)
- bond (james bond)
- CG16904 (uncharacterized protein)
- CG17821 (uncharacterized protein)
- CG18609 (uncharacterized protein)
- CG30008 (uncharacterized protein)
- CG31141 (uncharacterized protein)
- CG31522 (uncharacterized protein)
- CG31523 (uncharacterized protein)
- CG33110 (uncharacterized protein)
- CG5326 (uncharacterized protein)
- CG6660 (uncharacterized protein)
- CG8534 (uncharacterized protein)
- CG9458 (uncharacterized protein)
- CG9459 (uncharacterized protein)
- Elo68alpha (Elongase 68alpha)
- Elo68beta (Elongase 68beta)
- eloF (elongase F)
- Elovl7 (ELOVL fatty acid elongase 7)
- sit (stuck in traffic)

Identifier: GO:0034625
Parent terms: is a fatty acid elongation, unsaturated fatty acid
